GO term: regulation of exit from mitosis
Species: Bos taurus
Database: Gene Ontology annotations
Description: Any process involved in the progression from anaphase/telophase to G1 that is associated with a conversion from high to low mitotic CDK activity.
Identifier: GO:0007096
Parent terms: is a regulation of mitotic cell cycle phase transition
Regulates: regulates exit from mitosis
Child terms with annotated genes: positive regulation of exit from mitosis (1)
Aspect: biological process
Evidence codes: IBA biological aspect of ancestor; IEA electronic annotation

Genes annotated directly (3):
- CDC14B (cell division cycle 14B): involved in, IBA
- NPM2 (nucleophosmin/nucleoplasmin 2): involved in, IEA
- ZW10 (zw10 kinetochore protein): involved in, IEA

Further genes annotated to more specific terms (1):
- BIRC5 (baculoviral IAP repeat containing 5)
